large ribosomal subunit
Schizosaccharomyces pombe, Gene Ontology annotations

The larger of the two subunits of a ribosome. Two sites on the ribosomal large subunit are involved in translation, namely the aminoacyl site (A site) and peptidyl site (P site).

Identifier: GO:0015934
Synonyms: ribosomal large subunit
Parent terms: is a ribosomal subunit
Child terms with annotated genes: organellar large ribosomal subunit (46); cytosolic large ribosomal subunit (85)
Aspect: cellular component
Evidence codes: IBA biological aspect of ancestor; IEA electronic annotation

Genes annotated directly (1):
- mrpl39 (mitochondrial ribosomal protein subunit bL33m): part of, IBA

Genes annotated directly: part of, IEA (19):
mrpl1, mrpl10, mrpl22, mrpl32, mrpl33, mrpl38, rml2, rpl101, rpl102, rpl1601, rpl1602, rpl1603, rpl1701, rpl1702, rpl2401, rpl2402, rpl26, rpl2801, rpl2802

Further genes annotated to more specific terms (111):
- mrpl28 (mitochondrial 54S ribosomal protein mL40)
- rpl2301 (60S ribosomal protein L23)
- rpp202 (ribosomal protein P2)
- rpl901 (60S ribosomal protein L9)
- mrpl23 (mitochondrial 54S ribosomal protein uL13m)
- rpl42 (60S ribosomal protein eL42)
- rpl13 (60S ribosomal protein eL13)
- rpl3402 (60S ribosomal protein L34)
- mrp49 (mitochondrial 54S ribosomal protein mL61)
- mrpl19 (mitochondrial 54S ribosomal protein uL11m)
- rpl15 (60S ribosomal protein eL15)
- rpp103 (ribosomal protein P1)
- mrpl15 (mitochondrial 54S ribosomal protein mL57)
- mrx14 (mitochondrial 54S ribosomal protein bL34m)
- mrpl50 (protein Mrpl50)
- mrpl4 (mitochondrial 54S ribosomal protein uL29m)
- rpl3801 (60S ribosomal protein eL38)
- rpl2701 (60S ribosomal protein L27)
- rpl6 (60S ribosomal protein eL6)
- mrp20 (mitochondrial 54S ribosomal protein uL23m)
- mrpl24 (mitochondrial 54S ribosomal protein bL28m)
- rpl3802 (60S ribosomal protein eL38)
- rpl1801 (60S ribosomal protein L18)
- mrpl31 (mitochondrial 54S ribosomal protein mL60)
- mrpl17 (mitochondrial 54S ribosomal protein mL46)
- mrp11 (mitochondrial 54S ribosomal protein uL10m)
- new15 (mitochondrial 54S ribosomal protein bL35m)
- rpl29 (60S ribosomal protein eL29 RPL29)
- mrpl40 (mitochondrial 54S ribosomal protein uL24m)
- mrpl9 (mitochondrial 54S ribosomal protein uL3m)
- ubi2 (ubiquitin-60S ribosomal protein L40 fusion protein)
- yml6 (mitochondrial 54S ribosomal protein uL4m)
- rpl401 (60S ribosomal protein uL4)
- rpl1101 (60S ribosomal protein uL5)
- rpl1202 (60S ribosomal protein uL11)
- rpl4301 (60S ribosomal protein eL43)
- mrpl12 (mitochondrial 54S ribosomal protein bL12m)
- rpl1201 (60S ribosomal protein uL11)
- rpl4102 (60S ribosomal protein eL41)
- mrpl35 (mitochondrial ribosomal protein subunit L35)
- rpl1901 (60S ribosomal protein L19)
- rpl302 (60S ribosomal protein L3)
- rpl702 (60S ribosomal protein L7b)
- rpp203 (ribosomal protein P2)
- mrpl44 (mitochondrial 54S ribosomal protein mL53)
- rpl2102 (60S ribosomal protein eL21)
- rpl1902 (60S ribosomal protein L19)
- mrpl3 (mitochondrial 54S ribosomal protein mL44)
- rpp102 (ribosomal protein P1)
- rpl35A02 (60S ribosomal protein eL33)
- aco2 (aconitase/ribosomal domain-containing protein)
- SPOM_SPCC777.17C (mitochondrial ribosomal protein subunit L9)
- rpp201 (ribosomal protein P2)
- mrpl51 (mitochondrial 54S ribosomal protein mL43)
- rpl902 (60S ribosomal protein L9)
- rpl2001 (60S ribosomal protein eL20)
- rpl1001 (60S ribosomal protein L10)
- mhr1 (mitochondrial 54S ribosomal protein mL67)
- mrpl27 (mitochondrial ribosomal protein subunit L27)
- rpl502 (60S ribosomal protein L5)
- rpl1002 (60S ribosomal protein L10)
- rpp101 (ribosomal protein P1)
- rpl2101 (60S ribosomal protein eL21)
- rpl14 (60S ribosomal protein eL14)
- rpl4101 (60S ribosomal protein L41)
- rpl501 (60S ribosomal protein uL18)
- rpl803 (60S ribosomal protein uL2)
- img1 (mitochondrial 54S ribosomal protein bL19m)
- mrpl7 (mitochondrial 54S ribosomal protein uL5m)
- rpl3201 (60S ribosomal protein L32)
- rpl2502 (60S ribosomal protein uL23)
- rpl35 (60S ribosomal protein L35)
- mrpl25 (mitochondrial 54S ribosomal protein mL59)
- rtc6 (mitochondrial 54S ribosomal protein bL36m)
- rpl701 (RNase MRP subunit, ribosomal protein L7-like Rpl701)
- rpl3202 (60S ribosomal protein eL32)
- mrpl20 (mitochondrial 54S ribosomal protein mL58)
- mrp7 (mitochondrial 54S ribosomal protein bL27m)
- rpl39 (60S ribosomal protein eL39 RPL39)
- rpl3602 (60S ribosomal protein L36)
- rpl35A01 (60S ribosomal protein eL33)
- rpl801 (60S ribosomal protein uL2)
- rpl8 (60S ribosomal protein eL8)
- rpl3703 (60S ribosomal protein eL37)
- ubi1 (ubiquitin-60S ribosomal protein L40 fusion protein)
- rpl301 (60S ribosomal protein L3)
- mrpl37 (mitochondrial 54S ribosomal protein mL54)
- rpl3001 (60S ribosomal protein eL30)
- img2 (mitochondrial 54S ribosomal protein mL49)
- rpl4302 (60S ribosomal protein eL43)
- rpl3702 (60S ribosomal protein eL37)
- rpl1802 (60S ribosomal protein eL18)
- rpl802 (60S ribosomal protein uL2)
- tam9 (mitochondrial 54S ribosomal protein bL31m)
- rpp0 (60S ribosomal protein uL10)
- rpl3002 (60S ribosomal protein eL30)
- mrpl6 (mitochondrial 54S ribosomal protein uL6m)
- rpl3401 (60S ribosomal protein L34)
- rpl2501 (60S ribosomal protein uL23)
- rpl1502 (60S ribosomal protein eL15)
- rpl2702 (60S ribosomal protein eL27)
- rpl3601 (60S ribosomal protein L36)
- rpl44 (ribosomal L28e protein family domain-containing protein)
- rpl1102 (60S ribosomal protein uL5)
- rpl402 (60S ribosomal protein uL4)
- rpl31 (60S ribosomal protein eL31)
- rpl2002 (60S ribosomal protein eL20)
- mrpl16 (mitochondrial 54S ribosomal protein uL16m)
- rpl22 (60S ribosomal protein eL22)
- rpl2302 (60S ribosomal protein L23)
- mrpl8 (mitochondrial 54S ribosomal protein bL17m)
